Severe Congenital Microcephaly
Homo sapiens, Enrichr library DisGeNET

Set type: genes associated with a disease
Resource: https://www.disgenet.org

Genes (32):
AP4M1, BUB1B, CASK, CEP63, CLPB, DNM1L, DONSON, DYNC1H1, ERCC6, FOXG1, H4C3, KIF2A, KIF5C, KIFBP, MFSD2A, MIR17HG, NDE1, ORC1, PLK4, PNKP, PQBP1, SIN3A, SLC2A1, STAMBP, TCF4,
TRAIP, TSEN2, TSEN34, TSEN54, TUBG1, WDR62, ZC4H2
